# Men top 50 BRCA

Organism: Homo sapiens
Source: Enrichr library Enrichr Users Contributed Lists 2020
Set type: gene lists contributed by users
Resource: https://maayanlab.cloud/Enrichr

Genes (41):
ACBD3 ASH1L ATF2 BARD1 BRWD3 CDC73 CDKL5 CEP350 CLOCK DHX9 DNAJC13 ELK4 ETV3 FBXO28 GTF2A1 GTF3C4 HEATR1 KCTD20 KDM5B MAP3K2 NBEAL1 NUP155 PAFAH1B2 PPP4R2 RAB3GAP2
RBBP5 REST RIF1 RNF168 RPS6KC1 SBNO1 STRN TAOK1 TOR1AIP2 TPR TRIP12 UBXN7 UHMK1 WDR26 ZBTB37 ZDHHC20
